# PMC3688827 F6

Organism: Homo sapiens
Source: Enrichr library PFOCR Pathways 2023
Set type: genes read from a pathway figure of a published paper
Resource: https://pfocr.wikipathways.org/

Genes (29):
ABCC1 AHR ARNT CCL13 CCL2 CDKN1A CS CTNNB1 DNAJB2 DNAJB6 EGR1 FAS GCLC HERPUD1 HMOX1 ITGAV JUNB KPNA3 MYC NFKB1 NLRP3 PLAUR PVR REL SOD2
SRC TGFB1 THBS1 TXNRD1

Study: PMC3688827
